# ZBTB12 (zinc finger and BTB domain containing 12)

Organism: Homo sapiens
Source: ChEA3, ARCHS4 co-expression library
Content: the 300 genes whose expression follows the factor's most closely across public RNA-seq samples

Co-expressed genes (300):
PRRC2A, TRIM28, U2AF2, EEF2, LMNB2, ILF3, FBXL19, HNRNPL, LMNB1, NACC1, MAZ, HNRNPUL1, CARM1, RCC2, RCOR2, MTA1, KIFC1, SSRP1, FUS, INCENP, BAG6, TCF3, LLGL1, GANAB, PRPF19,
SREBF2, DAZAP1, PRRC2B, PRKCSH, PBX2, HDGF, STRN4, VARS1, HCFC1, ZNF512B, HNRNPAB, PRR12, TAF15, NT5DC2, ACIN1, YBX1, UBTF, ERF, ZC3H7B, RECQL4, GCN1, EIF4G1, SCRIB, CHD4, HIRA,
CHERP, CBX2, GTF3C1, KDM5C, ABL1, HMGA1, SF3A2, TRAF7, PLCG1, LSM14B, CAD, PRPF8, BTBD2, RAVER1, UBA1, KPNB1, SCAF1, SMG5, CCAR2, GOLGA2P7, MDC1, LARP1, PTPRS, INTS1, SMARCA4,
NELFB, FSCN1, TEAD2, ATXN7L3, SMARCD1, NCAPD2, ZNF768, HNRNPUL2-BSCL2, RNF40, PTMS, USP5, SYNGAP1, SRRT, HNRNPA3, MTA2, SNRNP200, NSD2, HNRNPA0, ATAD3A, POLD1, CPSF1, HNRNPU, ATN1, RABL6, PSMD3,
SYMPK, FOXM1, ANP32A, NONO, LRFN4, PES1, TSSK5P, DBN1, RAD23B, RPL4, IGF2BP1, DCAF15, ZNF598, SNRNP70, CHAF1A, WIZ, PRMT1, CDT1, UPF1, MYBBP1A, PKN1, NLGN2, NEURL4, ZNF664, TAOK2,
EIF3B, POLE, TUBB, POM121, NOP9, INPPL1, TNPO2, SERBP1, KHSRP, SENP3, LONP1, SRRM2, GNB1, GATAD2A, HNRNPA1, HNRNPM, ATXN2L, PELP1, SUPT6H, ALYREF, UBQLN4, B4GALNT4, SFPQ, H2AX, SF1,
IPO7, FAM168B, BLTP2, KDM1A, PTPA, RBM15B, E2F1, SF3A1, GLYR1, TTLL12, CLUH, KHDRBS1, ANKRD52, RANGAP1, NOC2L, EIF3C, DDB1, EHMT2, GTF2I, TRRAP, CPSF7, SETD1A, EEF1G, SLC4A2, MLLT1,
CDC42BPB, CIZ1, ARHGDIA, MYBL2, PCNX3, THOP1, JPT2, MARCKSL1, SND1, SF3B2, MOGS, NUP205, HNRNPK, LZTS2, AHCY, DDX11, APH1A, PKN3, PLPPR3, SLC39A7, PARP1, AKT1, RPL7A, CNOT3, SELENON,
SMARCC1, WDR5, REPIN1, IRF2BP1, LRRC59, TKT, SOX12, SZRD1, SAFB, CIC, PIK3R2, CSNK1E, SRSF1, HNRNPD, IPO5, SART1, NFE2L1, CDH24, SALL2, EPHB4, CDC25A, RAC3, MTOR, SNRPA, GIGYF1,
RAI1, KMT2D, SBF1, SRCAP, HYOU1, CENPB, TOMM20, FKBP4, SMC1A, AP2B1, SEPHS1, ACLY, FUBP3, MEGF8, SLC7A1, STIP1, AP3D1, PTOV1, UBFD1, ZNF629, UBE2S, DDX42, PRKDC, B4GALT2, DHX37,
CSNK1G2, PTK7, PODXL, NCOR2, UNC119B, EIF4B, SKI, AKT1S1, NCAPG2, PPP1R26, KIF26A, EIF5A, ARFGAP1, SF3B3, ARHGAP35, PFAS, GSK3A, DDX54, RPL23AP42, CDK16, ZNF787, TTYH3, CKAP5, SMO, DYNLL2,
CCDC85C, CHTF18, RPL8, UBE2M, AARS1, RCC1, DOT1L, PTPN23, DHX9, PCBP2, FKBP10, ADAMTS7, KMT2B, PKM, IRAK1, DAG1, VARS2, YKT6, RAB35, DVL3, PLCB3, EEF1A1, FBRSL1, FAM171A2, PLXNA1
